Compound: PD134124
Species: Homo sapiens
Database: Probes & Drugs

Targets (4):
- CLK1 (CDC like kinase 1): biochemical pActivity 5.97
- DYRK1A (dual specificity tyrosine phosphorylation regulated kinase 1A): biochemical pActivity 7.37
- DYRK1B (dual specificity tyrosine phosphorylation regulated kinase 1B): biochemical pActivity 7.5
- DYRK2 (dual specificity tyrosine phosphorylation regulated kinase 2): biochemical pActivity 6.25
